Organism: Homo sapiens
Source: Gene Ontology annotations
Aspect: biological process
Evidence codes: IBA biological aspect of ancestor

Genes annotated directly (3):
- DDX11L8 (DEAD/H-box helicase 11 like 8 (pseudogene)): involved in, IBA
- DDX12P (DEAD/H-box helicase 12, pseudogene): involved in, IBA
- DDX11 (DEAD/H-box helicase 11): involved in, IBA

Further genes annotated to more specific terms (11):
REC8, STAG3, NIPBL, SMC1A, SMC3, RAD21, STAG2, NAA50, RAD21L1, SMC1B, STAG1

GO term: establishment of sister chromatid cohesion
The process in which the sister chromatids of a replicated chromosome become associated with each other during S phase.
Identifier: GO:0034085
Parent terms: is a cell cycle process; part of sister chromatid cohesion
Child terms with annotated genes: establishment of mitotic sister chromatid cohesion (7); establishment of meiotic sister chromatid cohesion (6)
